Phenotype: egg laying response to food variant
Species: Caenorhabditis elegans
Database: WormBase phenotype annotations
Description: Animals exhibit variations in egg-laying behavior in response to food compared to control. In C. elegans, well-fed animals lay more eggs compared with starved animals.
Identifier: WBPhenotype:0001073
Parent terms: is a egg laying variant; is a response to food variant

Genes whose perturbation gives this phenotype (8):
- tir-1 (ADP-ribosyl cyclase/cyclic ADP-ribose hydrolase;NAD(+) hydrolase tir-1;Sterile alpha and TIR motif-containing protein 1): (allele) WBPaper00035315
- 21ur-15583 (ncRNA): (allele) WBPaper00035315
- unc-29 (Acetylcholine receptor subunit beta-type unc-29): (allele) WBPaper00059962
- egl-4 (cGMP-dependent protein kinase;cGMP-dependent protein kinase egl-4): (allele) WBPaper00004310
- sek-1 (Dual specificity mitogen-activated protein kinase kinase sek-1): (allele) WBPaper00035315
- flp-1 (SQPNFLRF-amide): (allele) WBPaper00003951
- nsy-1 (Mitogen-activated protein kinase kinase kinase nsy-1;mitogen-activated protein kinase kinase kinase): (allele) WBPaper00035315
- mctp-1 (C2 domain-containing protein): (allele) WBPaper00059962
